Set: Telecanthus
Species: Homo sapiens
Database: Harmonizome dataset DisGeNET Gene-Phenotype Associations
Description: Distance between the inner canthi more than two standard deviations above the mean (objective); or, apparently increased distance between the inner canthi. (Human Phenotype Ontology, HP_0000506)
Link: https://www.disgenet.org/browser/0/1/0/C0423113
Set type: phenotype
Association: gene-phenotype associations curated from genetic association studies
Measurement: genetic association by data aggregation from genome-wide association and other genetic association studies

Genes (133):
- ACTB (actin beta)
- ACTG1 (actin gamma 1)
- ADAMTS18 (ADAM metallopeptidase with thrombospondin type 1 motif 18)
- ADAT3 (adenosine deaminase tRNA specific 3)
- AKT3 (AKT serine/threonine kinase 3)
- ALG9 (ALG9 alpha-1,2-mannosyltransferase)
- ALX4 (ALX homeobox 4)
- ANKH (ANKH inorganic pyrophosphate transport regulator)
- ANKLE2 (ankyrin repeat and LEM domain containing 2)
- ANKRD11 (ankyrin repeat domain 11)
- ARL3 (ARF like GTPase 3)
- ARVCF (ARVCF delta catenin family member)
- ASXL2 (ASXL transcriptional regulator 2)
- ATP6V1B2 (ATPase H+ transporting V1 subunit B2)
- ATRX (ATRX chromatin remodeler)
- B4GALT7 (beta-1,4-galactosyltransferase 7)
- BPTF (bromodomain PHD finger transcription factor)
- C12orf57 (chromosome 12 open reading frame 57)
- C2CD3 (C2 domain containing 3 centriole elongation regulator)
- CCND2 (cyclin D2)
- CCNQ (cyclin Q)
- CDH11 (cadherin 11)
- CDK10 (cyclin dependent kinase 10)
- CHRNG (cholinergic receptor nicotinic gamma subunit)
- CHST14 (carbohydrate sulfotransferase 14)
- CNTNAP2 (contactin associated protein 2)
- COL11A1 (collagen type XI alpha 1 chain)
- COL3A1 (collagen type III alpha 1 chain)
- COL5A2 (collagen type V alpha 2 chain)
- COLEC10 (collectin subfamily member 10)
- COLEC11 (collectin subfamily member 11)
- COMT (catechol-O-methyltransferase)
- CRIPT (CXXC repeat containing interactor of PDZ3 domain)
- DDHD2 (DDHD domain containing 2)
- DOCK7 (dedicator of cytokinesis 7)
- DSE (dermatan sulfate epimerase)
- EBP (EBP cholestenol delta-isomerase)
- EDN3 (endothelin 3)
- EDNRB (endothelin receptor type B)
- EFNB1 (ephrin B1)
- EFTUD2 (elongation factor Tu GTP binding domain containing 2)
- ERF (ETS2 repressor factor)
- ETFA (electron transfer flavoprotein subunit alpha)
- ETFB (electron transfer flavoprotein subunit beta)
- ETFDH (electron transfer flavoprotein dehydrogenase)
- FBN1 (fibrillin 1)
- FGF10 (fibroblast growth factor 10)
- FGFR1 (fibroblast growth factor receptor 1)
- FGFR2 (fibroblast growth factor receptor 2)
- FGFR3 (fibroblast growth factor receptor 3)
- FLNA (filamin A)
- FLNB (filamin B)
- FOXC1 (forkhead box C1)
- FOXL2 (forkhead box L2)
- FUCA1 (alpha-L-fucosidase 1)
- GJA1 (gap junction protein alpha 1)
- GJB2 (gap junction protein beta 2)
- GLI3 (GLI family zinc finger 3)
- GP1BB (glycoprotein Ib platelet subunit beta)
- GPRASP2 (G protein-coupled receptor associated sorting protein 2)
- H1-4 (H1.4 linker histone, cluster member)
- HDAC8 (histone deacetylase 8)
- HECW2 (HECT, C2 and WW domain containing E3 ubiquitin protein ligase 2)
- HHAT (hedgehog acyltransferase)
- HIRA (histone cell cycle regulator)
- HNRNPU (heterogeneous nuclear ribonucleoprotein U)
- HRAS (HRas proto-oncogene, GTPase)
- IFT122 (intraflagellar transport 122)
- IFT52 (intraflagellar transport 52)
- JMJD1C (jumonji domain containing 1C)
- KAT6B (lysine acetyltransferase 6B)
- KCNH1 (potassium voltage-gated channel subfamily H member 1)
- KCTD1 (potassium channel tetramerization domain containing 1)
- KDM6B (lysine demethylase 6B)
- KIFBP (kinesin family binding protein)
- KITLG (KIT ligand)
- KMT2A (lysine methyltransferase 2A)
- KRAS (KRas proto-oncogene, GTPase)
- LIG4 (DNA ligase 4)
- LMNA (lamin A/C)
- MAFB (MAF bZIP transcription factor B)
- MAP2K2 (mitogen-activated protein kinase kinase 2)
- MAP3K7 (mitogen-activated protein kinase kinase kinase 7)
- MASP1 (MBL associated serine protease 1)
- MID1 (midline 1)
- MITF (melanocyte inducing transcription factor)
- MUSK (muscle associated receptor tyrosine kinase)
- MYH3 (myosin heavy chain 3)
- NEK1 (NIMA related kinase 1)
- NOTCH2 (notch receptor 2)
- NRAS (NRAS proto-oncogene, GTPase)
- NRXN1 (neurexin 1)
- NSUN2 (NOP2/Sun RNA methyltransferase 2)
- OFD1 (OFD1 centriole and centriolar satellite protein)
- PAX3 (paired box 3)
- PIK3R1 (phosphoinositide-3-kinase regulatory subunit 1)
- PIK3R2 (phosphoinositide-3-kinase regulatory subunit 2)
- PITX2 (paired like homeodomain 2)
- PTCH1 (patched 1)
- PTCH2 (patched 2)
- PTH1R (parathyroid hormone 1 receptor)
- RAB23 (RAB23, member RAS oncogene family)
- RAF1 (Raf-1 proto-oncogene, serine/threonine kinase)
- RNF125 (ring finger protein 125)
- RPS6KA3 (ribosomal protein S6 kinase A3)
- RREB1 (ras responsive element binding protein 1)
- SEC24C (SEC24 homolog C, COPII component)
- SKI (SKI proto-oncogene)
- SLC26A2 (solute carrier family 26 member 2)
- SMC1A (structural maintenance of chromosomes 1A)
- SNAI2 (snail family transcriptional repressor 2)
- SOX10 (SRY-box transcription factor 10)
- SPECC1L (sperm antigen with calponin homology and coiled-coil domains 1 like)
- SRCAP (Snf2 related CREBBP activator protein)
- STAC3 (SH3 and cysteine rich domain 3)
- SUFU (SUFU negative regulator of hedgehog signaling)
- TAPT1 (transmembrane anterior posterior transformation 1)
- TBL1XR1 (TBL1X/Y related 1)
- TBX1 (T-box transcription factor 1)
- TFAP2A (transcription factor AP-2 alpha)
- TLK2 (tousled like kinase 2)
- TRAF7 (TNF receptor associated factor 7)
- TWIST2 (twist family bHLH transcription factor 2)
- UBA5 (ubiquitin like modifier activating enzyme 5)
- UBE3B (ubiquitin protein ligase E3B)
- UFD1 (ubiquitin recognition factor in ER associated degradation 1)
- USP9X (ubiquitin specific peptidase 9 X-linked)
- VPS33A (VPS33A core subunit of CORVET and HOPS complexes)
- WDR35 (WD repeat domain 35)
- XRCC4 (X-ray repair cross complementing 4)
- ZMPSTE24 (zinc metallopeptidase STE24)
- ZNF148 (zinc finger protein 148)
- ZSWIM6 (zinc finger SWIM-type containing 6)
